# 2,2-bis(4-glycidyloxyphenyl)propane

Organism: Homo sapiens
Source: Harmonizome dataset CTD Gene-Chemical Interactions
Set type: chemical
Association: gene-chemical associations by manual literature curation
Measurement: association by literature curation

Genes (45):
- ACHE (acetylcholinesterase (Yt blood group))
- ACOX1 (acyl-CoA oxidase 1)
- ADIPOQ (adiponectin, C1Q and collagen domain containing)
- AGT (angiotensinogen)
- AR (androgen receptor)
- BAX (BCL2 associated X, apoptosis regulator)
- BCL2 (BCL2 apoptosis regulator)
- BID (BH3 interacting domain death agonist)
- CASP3 (caspase 3)
- CAT (catalase)
- CAV1 (caveolin 1)
- CAV2 (caveolin 2)
- CD36 (CD36 molecule (CD36 blood group))
- CEBPA (CCAAT enhancer binding protein alpha)
- CXCL8 (C-X-C motif chemokine ligand 8)
- DIABLO (diablo IAP-binding mitochondrial protein)
- ICAM1 (intercellular adhesion molecule 1)
- IFNG (interferon gamma)
- IL10 (interleukin 10)
- IL1B (interleukin 1 beta)
- IL6 (interleukin 6)
- KDR (kinase insert domain receptor)
- LIF (LIF interleukin 6 family cytokine)
- MAPK1 (mitogen-activated protein kinase 1)
- MAPK3 (mitogen-activated protein kinase 3)
- MPO (myeloperoxidase)
- NFKBIA (NFKB inhibitor alpha)
- NR1I2 (nuclear receptor subfamily 1 group I member 2)
- NR1I3 (nuclear receptor subfamily 1 group I member 3)
- NR3C1 (nuclear receptor subfamily 3 group C member 1)
- NR4A1 (nuclear receptor subfamily 4 group A member 1)
- PIK3R1 (phosphoinositide-3-kinase regulatory subunit 1)
- PPARG (peroxisome proliferator activated receptor gamma)
- PTEN (phosphatase and tensin homolog)
- PTGS2 (prostaglandin-endoperoxide synthase 2)
- RARB (retinoic acid receptor beta)
- RELA (RELA proto-oncogene, NF-kB subunit)
- SERPINE1 (serpin family E member 1)
- SREBF1 (sterol regulatory element binding transcription factor 1)
- STAT3 (signal transducer and activator of transcription 3)
- TLR2 (toll like receptor 2)
- TLR4 (toll like receptor 4)
- TNF (tumor necrosis factor)
- TRIB3 (tribbles pseudokinase 3)
- VEGFA (vascular endothelial growth factor A)

Link: http://ctdbase.org/detail.go?type=chem&acc=C019273
